Organism: Rattus norvegicus
Source: Gene Ontology annotations
Aspect: biological process
Evidence codes: IDA direct assay; ISO sequence orthology

Genes annotated directly (2):
- Adar (adenosine deaminase, RNA-specific): acts upstream of or within, ISO
- Adarb1 (adenosine deaminase, RNA-specific, B1): involved in, IDA PMID:10836790; ISO

Further genes annotated to more specific terms (10):
A1cf, Adad1, Adad2, Adarb2, Adat3, Aicda, Apobec1, Apobec2, Apobec3, Rbm47

GO term: base conversion or substitution editing
Any base modification or substitution events that result in alterations in the coding potential or structural properties of RNAs as a result of changes in the base-pairing properties of the modified ribonucleoside(s).
Identifier: GO:0016553
Synonyms: base conversion/substitution editing
Parent terms: is a RNA modification
Child terms with annotated genes: adenosine to inosine editing (6); cytidine to uridine editing (6)
